Gene list: taxis
Species: Homo sapiens
Database: Harmonizome dataset GO Biological Process Annotations 2015
Description: The directed movement of a motile cell or organism in response to an external stimulus. (Gene Ontology, GO_0042330)
Link: http://amigo.geneontology.org/amigo/term/GO:0042330
Set type: biological process

Genes (256):
NR4A1, DOCK4, PLAU, EDNRB, VEGFA, CCN1, ITGAM, CCR6, PLXNA4, CCR7, PIK3CB, OR1D2, PDE4D, FGF7, TNFRSF11A, CCL13, CMTM3, SLIT1, AGTR1, PLP2, SAA4, CXCL11, PLA2G1B, DEFB1, ANGPT1,
ENPP2, ACKR2, LEF1, HMGB1, TSC2, CCL17, ARRB2, EPHB1, CXCL5, LSP1, CMTM5, VAV3, CMKLR1, FFAR2, S100A12, CSF3R, C3AR1, PLA2G6, BMP4, PTPRO, IL10, FGF2, SFTPD, TNFSF11, CCL16,
CXCL8, CXADR, RNASE2, PLXNA3, CX3CR1, IL1B, VAV1, CCR3, IL6, L1CAM, PDGFB, PDGFRB, HRH1, CKLF, CXCL10, CCL5, CXCR4, ITGAV, CXCL16, CCL3, CCL23, HRG, PIK3CD, ITGA1, RARRES2,
FGF8, SCG2, BCAR1, EDN2, FLRT3, CMTM6, HOXB9, EPHA2, AMOT, VCAM1, RAC1, ITGB2, PREX1, ARHGEF5, ARHGEF16, CCL28, IFNG, IL6R, AZU1, SYK, CXCL6, SPP1, XCL1, FGF10, CCL8,
ITGB3, LECT2, RALBP1, PTPRJ, NCKAP1L, MYO9B, HMGB2, ADGRE2, FOSL1, CXCL9, CCL18, CCR1, XCR1, HGF, C5AR2, RPS19, ACKR3, PDGFA, PRKCA, TREM1, PIK3CG, NUP85, FPR2, LTB4R2, S100A9,
CMTM8, VEGFC, RHOG, NRP1, AIMP1, CCR5, CCL22, CALCA, MET, HRAS, SAA1, MAP2K1, CXCL12, CXCL14, PROK2, NTF3, CCL7, SAA2, SLIT3, CCL19, PARVA, LGALS3, SERPIND1, ZNF580, CMTM1,
CXCR6, CXCL3, RHOA, CMTM4, FPR1, MAPK1, MIF, ADAM8, LYST, XCL2, CCL27, ITGA9, FCER1G, CHGA, FER, PLEKHG5, FLT1, ECSCR, CMTM2, CCL2, CORO1B, EDN1, DOCK2, CREB3, CXCL17,
FPR3, PLGRKT, CXCL2, SEMA3F, SEMA5A, CCL11, VEGFD, JAML, TGFB2, TYMP, PPBP, BIN2, SBDS, CCRL2, TRPM4, PF4, PF4V1, CXCL1, CCL21, ELMO2, PTAFR, FLRT2, PLAUR, RAB13, PIK3C2G,
S1PR1, PTGDR2, SEMA3A, CCL25, CCR8, MAPK14, CYSLTR1, CCL20, CCR9, CORO1A, CXCL13, CXCR5, C5, ALKBH1, APOA1, CCR4, CCL14, CCR10, CMTM7, CX3CL1, EGR3, FES, PIP5K1C, WNT5A, RGR,
PIP5K1A, CXCR1, CXCR3, EFNA5, SCRIB, GBF1, CCR2, CCL1, CCL15, PLXNB3, EDN3, CCL26, LBP, S100A8, PDGFRA, PLD1, KIT, SLIT2, CXCR2, IL4, PDE4B, EPHA7, IL16, ANOS1, GAS6,
ANO6, ROBO1, CCL24, ACKR4, RALA, C5AR1
